Organism: Saccharomyces cerevisiae S288C
Source: Saccharomyces Genome Database phenotype annotations

Genes whose perturbation gives this phenotype (5):
- MLH1 (mismatch repair ATPase MLH1): unspecified, classical genetics PMID:12529393; unspecified, classical genetics PMID:16492773
- PMS1 (ATP-binding mismatch repair protein): unspecified, classical genetics PMID:16492773
- POL4 (DNA-directed DNA polymerase IV): null, homozygous diploid, Spontaneous PMID:16219787
- RAD3 (TFIIH/NER complex ATP-dependent 5'-3' DNA helicase subunit RAD3): unspecified, classical genetics PMID:2174856
- TSA1 (thioredoxin peroxidase TSA1): null, classical genetics, anaerobic conditions PMID:25247923

Phenotype: mutation frequency: normal
The frequency with which mutations occur.
